Organism: Macaca mulatta
Source: Gene Ontology annotations
Aspect: biological process
Evidence codes: IEA electronic annotation

Genes annotated directly (1):
- KAT7 (lysine acetyltransferase 7): involved in, IEA

Further genes annotated to more specific terms (1):
TP53

GO term: response to actinomycin D
Any process that results in a change in state or activity of a cell or an organism (in terms of movement, secretion, enzyme production, gene expression, etc.) as a result of an actinomycin D stimulus.
Identifier: GO:0072716
Parent terms: is a response to antibiotic; is a response to nitrogen compound; is a response to oxygen-containing compound
Child terms with annotated genes: cellular response to actinomycin D (1)
